pentobarbital
Homo sapiens, DSigDB

Evidence: text mining of abstracts

Genes named with it (17):
- ACKR5 (atypical chemokine receptor 5): PMID 25059038, 23773896, 20803788, 20803788, 20921064, 22466130
- AGT (angiotensinogen): PMID 21228784, 22336580, 24048488, 22182986, 21166975, 22659057
- BCL2 (BCL2 apoptosis regulator): PMID 24071700, 22393742, 20435992, 21492173, 23139821, 20601888
- CA3 (carbonic anhydrase 3): PMID 24678192, 23026118, 23204857, 20045039, 23507995, 20160462
- CASP3 (caspase 3): PMID 22393742, 22719175, 22553657, 21147635, 23139821, 22791932
- DPP4 (dipeptidyl peptidase 4): PMID 24244554, 24005468, 24005468, 24768141, 24768141, 24068167
- GAD2 (glutamate decarboxylase 2): PMID 23852644, 21883003, 21331373, 24029464, 21769668, 21769668
- GJA1 (gap junction protein alpha 1): PMID 25020793, 25020798, 25020798, 22182986, 22182986
- IL6 (interleukin 6): PMID 22460252, 22460252, 24531812, 19764904, 22454684, 22454684
- INS (insulin): PMID 23239861, 22538358, 19556175, 23123208, 23565906, 20471451
- MPO (myeloperoxidase): PMID 21253492, 22264710, 21841533, 21492173, 24068264
- POMC (proopiomelanocortin): PMID 21812530, 22260943, 21894759, 21598678, 22179339, 24349401
- SLC25A20 (solute carrier family 25 member 20): PMID 21385570, 22393742, 21720930, 23507995, 20160462, 20160462
- SLC6A3 (solute carrier family 6 member 3): PMID 23826240, 23812250, 20398735, 22538358, 22538358, 22219195
- SLC7A1 (solute carrier family 7 member 1): PMID 22393742, 20160672, 22428761, 21380809, 23139821, 24666314
- SLFN12 (schlafen family member 12): PMID 24244554, 24005468, 24768141, 20956525, 24068167
- TNF (tumor necrosis factor): PMID 22460252, 21287783, 19764904, 24303143, 20921064, 21206142
